Compound: YM-90K
Species: Homo sapiens
Database: Probes & Drugs

Targets (16):
- GRIA1 (glutamate ionotropic receptor AMPA type subunit 1): biochemical pActivity 6.87; cellular pActivity 6.58
- GRIK5 (glutamate ionotropic receptor kainate type subunit 5): biochemical pActivity 5.32; cellular pActivity 6.55
- GRIN1 (glutamate ionotropic receptor NMDA type subunit 1): biochemical pActivity 4.98; cellular pActivity 4.52
- GRIN2D (glutamate ionotropic receptor NMDA type subunit 2D): biochemical pActivity 4.98; cellular pActivity 4.52
- GRIN3B (glutamate ionotropic receptor NMDA type subunit 3B): biochemical pActivity 4.98; cellular pActivity 4.52
- GRIN2B (glutamate ionotropic receptor NMDA type subunit 2B): biochemical pActivity 4.98; cellular pActivity 4.52
- GRIN2A (glutamate ionotropic receptor NMDA type subunit 2A): biochemical pActivity 4.98; cellular pActivity 4.52
- GRIN2C (glutamate ionotropic receptor NMDA type subunit 2C): biochemical pActivity 4.98; cellular pActivity 4.52
- GRIA3 (glutamate ionotropic receptor AMPA type subunit 3): biochemical pActivity 6.87; cellular pActivity 6.58
- GRIK3 (glutamate ionotropic receptor kainate type subunit 3): biochemical pActivity 5.32; cellular pActivity 6.55
- GRIA2 (glutamate ionotropic receptor AMPA type subunit 2): biochemical pActivity 6.87; cellular pActivity 6.58
- GRIK1 (glutamate ionotropic receptor kainate type subunit 1): biochemical pActivity 5.32; cellular pActivity 6.55
- GRIA4 (glutamate ionotropic receptor AMPA type subunit 4): biochemical pActivity 6.87; cellular pActivity 6.58
- GRIN3A (glutamate ionotropic receptor NMDA type subunit 3A): biochemical pActivity 4.98; cellular pActivity 4.52
- GRIK2 (glutamate ionotropic receptor kainate type subunit 2): biochemical pActivity 5.32; cellular pActivity 6.55
- GRIK4 (glutamate ionotropic receptor kainate type subunit 4): biochemical pActivity 5.32; cellular pActivity 6.55
